Phenotype: increased alpha-beta T cell number
Species: Mus musculus
Database: Mouse Genome Informatics, Mammalian Phenotype annotations of single-gene genotypes
Description: greater number of T cells that expresses an alpha-beta T cell receptor complex
Identifier: MP:0012764
Parent terms: is a increased T cell number; is a abnormal alpha-beta T cell number
Child terms with annotated genes: increased CD4-positive, alpha-beta T cell number (228); increased CD8-positive, alpha-beta T cell number (194)

Genes whose perturbation gives this phenotype (19):
- Card11 (caspase recruitment domain family, member 11): Card11<M6Btlr>/Card11<M6Btlr>
- Card14 (caspase recruitment domain family, member 14): Card14<em2Tshu>/Card14<+> PMID:29980436
- Cd79b (CD79B antigen): Cd79b<m1Btlr>/Cd79b<m1Btlr>
- Col3a1 (collagen, type III, alpha 1): Col3a1<m1Btlr>/Col3a1<m1Btlr>
- Ctsl (cathepsin L): Ctsl<m1Btlr>/Ctsl<m1Btlr>
- Dock2 (dedicator of cyto-kinesis 2): Dock2<m13Btlr>/Dock2<m13Btlr>
- Duoxa2 (dual oxidase maturation factor 2): Duoxa2<tm1b(KOMP)Wtsi>/Duoxa2<tm1b(KOMP)Wtsi>
- Ebf1 (early B cell factor 1): Ebf1<M4Btlr>/Ebf1<M4Btlr>; Ebf1<m6Btlr>/Ebf1<m6Btlr>
- Gk5 (glycerol kinase 5): Gk5<m5Btlr>/Gk5<m5Btlr>
- Klhl6 (kelch-like 6): Klhl6<M3Btlr>/Klhl6<M3Btlr>; Klhl6<m6Btlr>/Klhl6<m6Btlr>
- Nckap1l (NCK associated protein 1 like): Nckap1l<m1Btlr>/Nckap1l<m1Btlr>
- Pi4ka (phosphatidylinositol 4-kinase alpha): Pi4ka<m2Btlr>/Pi4ka<m2Btlr>
- Prkdc (protein kinase, DNA activated, catalytic polypeptide): Prkdc<m5Btlr>/Prkdc<m5Btlr>; Prkdc<m6Btlr>/Prkdc<m6Btlr>
- Ptprc (protein tyrosine phosphatase receptor type C): Ptprc<M5Btlr>/Ptprc<M5Btlr>
- Rac2 (Rac family small GTPase 2): Rac2<M4Btlr>/Rac2<M4Btlr>; Rac2<M4Btlr>/Rac2<+>
- Rag1 (recombination activating 1): Rag1<m4Btlr>/Rag1<m4Btlr>
- Tg (thyroglobulin): Tg<m4Btlr>/Tg<m4Btlr>; Tg<m6Btlr>/Tg<m6Btlr>
- Tmem127 (transmembrane protein 127): Tmem127<tm1(KOMP)Wtsi>/Tmem127<tm1(KOMP)Wtsi>
- Zdhhc2 (zinc finger, DHHC domain containing 2): Zdhhc2<em1Eko>/Zdhhc2<em1Eko> PMID:33488612

Further genes annotated to more specific terms (283):
Myct1, Mirc33, Prkcb, Foxp3, Syk, Clec4g, Fas, Themis, Cdkn2a, Il6st, Snrnp40, Adcyap1, Irf8, Arpc1b, Xrcc5, Wdr41, Dll1, Pank2, Tbx21, Mir155, Apoe, Tnk2, Fgl1, Lmbr1l, Lair1,
Grap, Bbc3, Hcn2, Mbd2, Cd3e, Ikzf1, Zbtb1, Pdcd1lg2, Pik3c2a, Id3, Ptpn6, Rel, Cd74, Cd8a, Ppm1d, Aldh1l2, Bcl10, Psmb11, Dcaf5, Rasgrp1, Slc39a3, Tnf, Pstpip1, Mpg, Zbtb7b,
Ndfip1, Bcl3, Entpd7, Bach2, B2m, Pik3r1, Nfil3, Pitx3, Diaph1, Ferry3, Trp53bp1, Jak3, Vsig4, Agtpbp1, Dusp14, Epm2a, Ctla4, Tnfrsf9, Hbs1l, Fnip1, Sik3, Klk10, Gimap1, Ccr2, Vtcn1,
Pip4k2c, Mirc16, Nlrp1a, Crtam, Lepr, Siglecg, Ncoa3, Stat1, Cd28, Usp17lc, Mpzl2, Hells, Itgad, Cd59a, Ncf2, Cd22, Stk4, Bsg, Tom1l2, Ppp3cb, Ptpn13, Chd2, Plcg2, Dph6, Acsl3,
Mirc14, Itgal, Prmt3, Tlr7, Spata31f3, Spred1, Cd19, Fbxo7, C9orf72, Dock8, Nlrp3, Spta1, Il1r2, Nod2, Siglech, Btk, Ighg2c, Runx1, Lig4, Dicer1, Ier3, Dcaf15, Clock, Rwdd1, Cttnbp2,
Lgals2, Tap1, Sack1h, Atm, Unc13d, Vav1, Cd40lg, Prkch, 2810408A11Rik, Itgam, Pax5, Cxcr2, Dusp5, Cd4, Brd2, Mtor, Tnfrsf21, Ciita, Tnfaip3, Tnfsf12, Blnk, Lag3, Gpr15, Il17ra, Ube3c,
Zc3h12c, Timmdc1, Ccr4, Krt1, Tcra, Gmds, Lat, Nup210, Ccl2, Cblif, Abcg1, Il9r, Cimap2, Bcl11b, Rubcn, Il2rb, Npy1r, Reg3g, Mdm4, Nrbp1, Pdcd1, Cpap, Il36g, Trex1, Slc1a5,
Rorc, Cd274, Scarf1, Ebi3, Trim30a, Foxn4, Thbs1, Il2, Zap70, Tnfrsf1a, H2-Aa, Il17b, Usp42, Havcr1, Dnajc3, Rgs3, H2-Ab1, Dusp4, Tnip1, Trib2, Siglec1, Nfkb1, Kif15, Lgr5, E2f1,
Cog6, S1pr1, Mpp1, Pla2g2d, Rinl, Il27, Sgpl1, Ackr4, Polb, Ccr7, Ifng, Cpm, Btbd3, Cdk6, Cd8b1, H2-Oa, Nxn, Bmf, Dnajc11, Bhlhe40, Col10a1, Lgals9, B4galnt3, Ptpn22, Stk17b,
Tcf12, B4galt3, Tap2, Zc3h12d, Rras, Cd48, Nub1, Sh2d1a, Inpp5d, Dclre1c, Ppp5c, Akap9, Tmprss6, Nek8, Nfkb2, Foxp2, Parp1, Ltn1, Dpp4, Itgb2, Adrm1, Nedd4, Bcl11a, Anpep, Il10,
Pclaf, Bcl2l11, Spns2, Dbn1, Hmgn5, Il15ra, Unc93b1, Itk, Elmo1, Zscan10, H2-K1, Irf1, Apbb1ip, Map4k5, Cbfb, Smcr8, H2, Arhgef1, Tgfb1, Bud13, Il13ra1, Mmp9, Cd38, Pepd, Mmp20,
Ifnar1, Ifi44, Dck, Rc3h1, Ptgdr, Casp8, Sgsm1, Pnp
